Organism: Caenorhabditis elegans
Source: WormEnrichr library GO Biological Process AutoRIF Predicted zscore
Set type: genes predicted for the term from their co-expression with genes already linked to it

Genes (200):
aat-5, abts-3, aex-3, aexr-3, amt-3, arcp-1, atln-2, avr-14, bug-1, C03H5.6, C26D10.6, cab-1, cah-6, cal-4, camt-1, ccb-1, cdka-1, ceh-18, cest-19, cfi-1, cha-1, ckr-2, clh-2, clip-1, cmk-1,
cpna-5, daf-37, daf-5, dgk-1, dgk-3, dgk-5, DH11.5, dlk-1, dmsr-1, dmsr-8, dop-1, dop-2, dop-5, dyc-1, dyn-1, eat-4, egl-10, egl-2, egl-21, egl-8, exp-2, F10E7.9, F19C6.3, F21D12.3, F28E10.1,
F32B5.7, F54E4.3, F54G2.1, flp-1, fmil-1, frm-3, frm-8, gar-1, gar-2, gbb-1, gbb-2, gfrl-1, glb-25, glc-3, glr-5, gpa-3, gpa-7, gpcp-1, H01G02.3, H10E21.5, H11E01.3, hda-4, hif-1, ida-1, ilcr-1,
inx-1, jip-1, jnk-1, jph-1, K05F1.6, K09E9.4, kcc-2, kcnl-1, kin-1, kin-2, kin-29, klp-4, klu-1, kvs-3, lec-3, lev-10, lgc-39, lgc-50, lgc-56, lge-1, lim-9, lin-14, madd-4, marc-5, mec-1,
mfsd-6, mgl-2, mgl-3, mig-39, mpz-1, nca-2, ncs-2, ncx-4, nep-11, nep-2, nep-21, nep-26, nhr-1, nlg-1, nlp-14, nlp-8, npr-2, npr-7, nrsn-1, nrx-1, nssp-70, olrn-1, pde-1, pde-4, pdfr-1,
pghm-1, pitp-1, plc-1, pll-1, prhg-1, ptl-1, qui-1, rab-3, rbf-1, rga-6, rgs-6, rhgf-1, rimb-1, rpy-1, sad-1, saeg-1, sbt-1, scd-2, seb-3, sem-4, shl-1, sipa-1, slo-1, slo-2, snt-4,
sol-1, srsy-2, sul-2, syd-1, T12A7.2, T13H5.1, T23F2.2, T28D6.4, T28D6.5, tag-180, tax-6, tbc-16, tbc-8, tmc-1, tom-1, tpa-1, trk-1, trp-2, twk-17, twk-2, tyra-3, unc-1, unc-10, unc-103, unc-104,
unc-13, unc-14, unc-17, unc-18, unc-2, unc-36, unc-41, unc-43, unc-49, unc-53, unc-58, unc-64, unc-7, unc-73, unc-77, unc-79, unc-80, unc-9, VM106R.1, W05H12.1, xbx-5, Y54G2A.26, ZC581.9, zfh-2, ZK265.7

Gene set: G-protein coupled receptor signaling pathway, coupled to cyclic nucleotide second messenger (GO:0007187)
